# anterograde dendritic transport of neurotransmitter receptor complex

Organism: Gallus gallus
Source: Gene Ontology annotations
Aspect: biological process
Evidence codes: IBA biological aspect of ancestor

The directed movement of a neurotransmitter receptor complex along microtubules in nerve cell dendrites towards the postsynapse.

Genes annotated directly (1):
- KIF5B (kinesin family member 5B): involved in, IBA

Identifier: GO:0098971
Parent terms: is a receptor localization to synapse; is a anterograde dendritic transport
